gga-miR-12257-5p
Gallus gallus, miRDB v6.0

Method: targets predicted by MirTarget, scored from 50 to 100; a score above 80 is most likely real

Predicted targets, score 80 to 90 (31):
- PRDX6 (peroxiredoxin 6)
- PRICKLE1 (prickle planar cell polarity protein 1)
- BCAR3 (BCAR3 adaptor protein, NSP family member)
- FGD4 (FYVE, RhoGEF and PH domain containing 4)
- CREB3L2 (cAMP responsive element binding protein 3 like 2)
- GMPR2 (guanosine monophosphate reductase 2)
- SOGA1 (suppressor of glucose, autophagy associated 1)
- HJURP (Holliday junction recognition protein)
- TTYH3 (tweety family member 3)
- NT5C1B (5'-nucleotidase, cytosolic IB)
- ARHGEF3 (Rho guanine nucleotide exchange factor 3)
- KLC2 (kinesin light chain 2)
- PCYT1B (phosphate cytidylyltransferase 1, choline, beta)
- CAPZA1 (capping actin protein of muscle Z-line alpha subunit 1)
- CD7 (CD7 molecule)
- IBTK (inhibitor of Bruton tyrosine kinase)
- XKR6 (XK related 6)
- KIF1A (kinesin family member 1A)
- FDFT1 (farnesyl-diphosphate farnesyltransferase 1)
- LNP1 (leukemia NUP98 fusion partner 1)
- NUP214 (nucleoporin 214)
- PURA (purine rich element binding protein A)
- MLLT11 (myeloid/lymphoid or mixed-lineage leukemia; translocated to, 11)
- HLCS (holocarboxylase synthetase)
- FBXL14 (F-box and leucine rich repeat protein 14)
- CAMK2N1 (calcium/calmodulin dependent protein kinase II inhibitor 1)
- SRM (spermidine synthase)
- MYLK4 (myosin light chain kinase family member 4)
- GRIFIN (galectin-related inter-fiber protein)
- TNS3 (tensin 3)
- PCDH9 (protocadherin 9)

Predicted targets, score 90 to 100 (12):
ARHGEF33, ATRX, HOXA4, KCNIP1, KPNA3, LCOR, MYO16, PCBP3, PDCD1, RANBP10, RPL37A, SMURF2

Transcript models since retired from RefSeq, score 80 or more (19):
- XM_001233571
- XM_001234821
- XM_004940151
- XM_004944781
- XM_015275682
- XM_015280412
- XM_015280413
- XM_015285770
- XM_015285790
- XM_015293612
- XM_015293613
- XM_015293614
- XM_015294907
- XM_015295865
- XM_015296247
- XM_015299788
- XM_015300047
- XM_416971
- XM_418978
